# FOXA1 (forkhead box A1) (part 11 of 12)

Organism: Homo sapiens
Source: UniBind robust binding sites
Method: ChIP-seq peaks with a well-placed motif match, within 1000 bases of a transcription start site; from most of the collection's experiments

Genes with a site, most supported first, continued:
ENSG00000274878, ENSG00000273612, ENSG00000289894, RN7SL413P, DHRS12, ENSG00000231856, ENSG00000236044, ENSG00000285323, ENSG00000244471, ENSG00000228611, PCDH17, LOC105370232, MIR548X2, RPL37P21, ENSG00000276841, RPL21P109, LINC00393, ENSG00000228295, LOC100288208, ENSG00000226240, LINC00347, RNY3P3, AL353633.1, RNU6-77P, ENSG00000224188,
ENSG00000226370, AL445207.1, ENSG00000233528, ENSG00000285699, MIR4500, ENSG00000261666, LINC01047, ENSG00000234384, ENSG00000283097, AL354811.2, DCT, MIR3170, ENSG00000217686, CALM2P4, GPR18, HMGB3P4, CLYBL-AS2, ZIC5, NDUFA12P1, ENSG00000229599, ENSG00000234445, FGF14-IT1, FGF14-AS2, ENSG00000261057, AL137246.1,
AL137246.2, ENSG00000275968, DAOA, DAOA-AS1, ARGLU1, ENSG00000272274, ENSG00000227248, NALF1, AL157762.1, RNA5SP39, AL138694.1, MIR8073, ENSG00000225760, AL353704.2, ARHGEF7-AS2, ENSG00000215881, TUBGCP3, ENSG00000233613, DCUN1D2, ENSG00000233695, RASA3, AL160396.1, MIR548AR, UPF3A, ENSG00000257721,
LINC02297, OR11K2P, OR4M1, LOC100421751, OR4K1, ENSG00000258806, ENSG00000258810, ENSG00000258599, SLC39A2, AL161668.2, AL161668.1, AL161747.2, ENSG00000256081, OR4E2, TRAV12-1, TRAV14DV4, ENSG00000258557, TRAV16, TRDV1, TRAV25, TRAV32, ENSG00000211829, TRAJ61, TRAJ51, TRAJ30,
TRAJ25, TRAJ24, TRAJ23, TRAJ22, TRAJ4, TRAJ3, TRAC, OR6J1, MMP14, HAUS4, RNU6-1138P, SLC22A17, EFS, ENSG00000157306, THTPA, DHRS2, FITM1, IPO4, AL136295.17, CHMP4A, ENSG00000254692, ADCY4, ENSG00000258973, GZMB, ENSG00000257976,
LINC00645, ENSG00000258282, LINC02281, ENSG00000258038, AL356756.1, RPS6P24, SYF2P1, SCFD1, ENSG00000283016, RPL23AP8, PPP2R3C, PRORP, ENSG00000258790, DPRXP3, INSM2, LOC124900348, ENSG00000257720, NKX2-8, AL079304.1, SLC25A21-AS1, ENSG00000258901, ENSG00000258536, ENSG00000259051, ENSG00000259148, RRAGAP1,
AL049870.3, FANCM, AL162632.3, ENSG00000257900, RNU6-297P, AL139099.2, RN7SL3, MIR6076, ENSG00000243038, LOC100419913, ENSG00000258955, FERMT2, AL352979.4, AL352979.2, SAMD4A, MAPK1IP1L, AL161757.3, RNU6-1204P, RN7SL461P, LOC100420347, AL139021.1, LOC101927702, GNRHR2P1, C14orf39, RNU6-398P,
LINC03033, LINC01303, ENSG00000259010, AL157997.1, CCDC196, PLEK2, ARG2, ENSG00000271697, AL133313.1, ENSG00000258967, ENSG00000258531, SLC39A9, ERH, PLEKHD1, AL157996.2, LOC646548, ENSG00000270610, RN7SL77P, ENSG00000275630, TMEM183AP4, ENSG00000269945, MIR7843, ACOT4, ENSG00000288797, NDUFB8P1,
AC005225.2, BBOF1, NPC2, ISCA2, METTL5P1, RPS6KL1, EIF2B2, ENSG00000258740, ENSG00000259319, ENSG00000289918, ENSG00000280078, VASH1, ENSG00000258569, LINC01629, AC007375.3, ISM2, ENSG00000258917, AC009396.1, AF123462.1, TSHR, ENSG00000258915, RNU7-51P, GALC, ENSG00000258826, AL133279.3,
AL162171.3, AL137230.1, LINC00642, LINC02321, AL135818.2, CPSF2, NDUFB1, AL133240.1, RNU6-366P, AL133240.2, SLC24A4, LGMN, ENSG00000241499, AL132642.1, OTUB2, PPP4R4, ENSG00000289541, DICER1-AS1, ENSG00000287111, SYNE3, SYNE3-AS1, SCARNA13, AL133467.2, RPL23AP10, LINC02291,
AL132796.1, AL162151.1, AL160313.1, RNU1-47P, AL157871.5, MIR345, RN7SL523P, ENSG00000258620, ENSG00000258500, BEGAIN, MIR370, SNORD113-1, SNORD113-9, SNORD114-14, SNORD114-16, SNORD114-15, SNORD114-29, LOC124903421, MIR382, LOC105370670, AL359682.1, DYNC1H1, ENSG00000289862, CDC42BPB, RPL17P4,
ENSG00000291313, HMGB3P26, ZFYVE21, XRCC3, RD3L, TMEM179, AL512356.4, BTBD6, RPS20P33, ENSG00000234402, IGHD2-15, RPS8P1, IGHVIII-16-1, AC247036.1, IGHV3-23, ENSG00000238275, ENSG00000276210, IGHV3-32, IGHV3-33-2, IGHV3-35, ENSG00000253467, ENSG00000229092, IGHVII-49-1, IGHV3-57, GOLGA6L6,
OR4M2B, MIR1268A, ENSG00000258732, TUBGCP5, MKRN3, ENSG00000260232, SNORD116-14, SNORD116-15, SNORD116-18, SNORD116-19, PWAR1, SNORD115-46, AC100774.1, LOC124903448, AC144833.1, AC021979.2, GOLGA6L25, HERC2P9, ENSG00000252868, ENTREP2, ENSG00000260174, WHAMMP4, FAN1, GREM1-AS1, ENSG00000259505,
ENSG00000280396, ENSG00000259397, TMCO5A, AC022929.2, PAK6-AS1, IVD, RPL9P27, RPUSD2, C15orf62, SPINT1, SPINT1-AS1, ENSG00000259405, CHAC1, AC020661.4, ENSG00000285920, AC018362.1, TMEM62, TGM5, MAPDA, RNU6-554P, ELL3, SERINC4, HYPK, FRMD5, SORD2P,
RNU6-1108P, DUOX1, RNU6-953P, GATM, AC025580.3, AFG2B, RNU6-1014P, MYEF2, ENSG00000286947, AC022467.1, MIR4716, RLIMP3, ATP8B4-AS1, RNU6-94P, ENSG00000242737, USP50, MIR4713HG, AC020891.2, SCG3, TMOD3, AC090971.1, GNB5, ENSG00000259577, MYO5A, RFX7,
LINC00926, LIPC-AS1, ENSG00000259250, AC025918.1, AC092757.2, AC092756.1, RPL21P114, GTF2A2, RPS3AP6, ENSG00000286457, RNA5SP397, AC107905.1, AC104574.2, VPS13C, ENSG00000259251, C2CD4B, ENSG00000260375, ENSG00000291227, ENSG00000259370, RAB8B, HERC1, ENSG00000275785, ENSG00000248415, ENSG00000259635, PDCD7,
IGDCC4, SLC24A1, INTS14, AC011939.3, RPL9P25, AC116913.1, SNAPC5, MIR4512, LCTL, AC013564.1, LOC105370873, ENSG00000289998, SPESP1, SPESP1-NOX5, AC027088.2, PAQR5-DT, LARP6, MYO9A, PARP6, AC100827.4, ISLR2, ISLR2-AS1, PPIAP46, ARID3B, CYP1A1,
MIR4513, SCAMP2, ENSG00000260483, ENSG00000260152, RPL36AP45, MIR631, RPL13P4, SNX33, ENSG00000260685, MIR3713, ENSG00000259652, CIB2, AC090607.4, AC027228.2, ENSG00000259555, ANKRD34C, ENSG00000279394, BCL2A1, FAH, TLNRD1, RNU1-77P, ENSG00000237550, ENSG00000260836, HOMER2, RAMAC,
AC022558.1, BTBD1, MIR4515, AC024270.3, HDGFL3, ADAMTSL3, ENSG00000290690, ENSG00000176700, SLC28A1, RNU6-339P, ENSG00000259367, ENSG00000259195, AGBL1, LOC105370954, LINC00052, MRPS11, MRPL46, LINC01586, AC013391.2, MESP2, ANPEP, ARPIN, ENSG00000259273, ZNF710, GDPGP1,
CIB1, ENSG00000284626, ENSG00000228998, LINC01585, BLM, CRTC3-AS1, FES, PRC1-AS1, ENSG00000258765, ENSG00000258726, ENSG00000258647, AC091544.2, AC091544.7, AC106028.3, ENSG00000258527, AC110023.1, ENSG00000258476, AC103996.3, AC103996.2, ENSG00000258570, AC087633.1, HSP90B2P, RNA5SP402, ADAMTS17, LINS1,
ASB7, AC090907.3, LINC02348, RNU6-807P, OR4F15, OR4F13P, OR4F28P, WASH3P, RHBDF1, ENSG00000290038, LUC7L, PGAP6, WDR90, ENSG00000228201, METRN, RPUSD1, CHTF18, AC009041.4, UBE2I-AS1, UNKL-AS1, PTX4, TMEM204, PGP, TEDC2-AS1, TBC1D24,
PDPK1, PDPK2P, ENSG00000290728, PRSS22, RNU1-22P, AC108134.3, NLRC3, AC005736.2, EEF2KMT, AC026458.2, ENSG00000260338, AC005774.2, DEXI, CLEC16A, AC007014.1, SOCS1, ENSG00000262636, ENSG00000262420, AC010654.1, ENSG00000242307, PLA2G10BP, NOMO1, AC138932.5, MARF1, NDE1,
MIR484, RNU6-213P, CEP20, ENSG00000279415, AC109495.1, AC025277.1, ENSG00000259929, AC091489.1, AC130456.1, ENSG00000280265, AC130456.4, TMC5-AS1, GPRC5B, SALL4P3, ENSG00000274730, LOC100887080, DCUN1D3, ENSG00000258186, AC005632.3, SDR42E2, AC127459.1, SCNN1G, AC099482.2, ENSG00000260247, NDUFAB1,
AC008870.3, ENSG00000279756, SLC5A11, AQP8, ENSG00000261045, NSMCE1, NSMCE1-DT, SBK1, LOC124903670, ENSG00000271495, SGF29, ENSG00000261419, AC145285.6, SH2B1, AC133550.3, RABEP2, LOC101928215, ENSG00000289080, AC009093.2, LOC101928188, AC009093.6, CDIPT, ENSG00000247735, TLCD3B, TBX6,
GDPD3, CORO1A, ENSG00000261416, MYL11, ZNF747, ENSG00000288983, ENSG00000280211, ENSG00000260082, AC106886.3, ENSG00000261487, HSD3B7, ENSG00000255439, PRSS8, ENSG00000263343, AC026471.4, RUSF1, RUSF1-DT, ENSG00000197476, ENSG00000270924, AC018558.1, ENSG00000269622, LOC100421259, NETO2, ENSG00000260281, ENSG00000260497,
AC026470.2, N4BP1, ENSG00000289119, LINC02179, ADAM3B, ENSG00000205414, AC025810.1, LINC02128, ENSG00000261637, AC027688.2, LOC105371256, AC026462.5, ENSG00000234337, CHD9NB, ENSG00000261056, ENSG00000279589, ENSG00000280027, AC007497.1, CAPNS2, SLC6A2, CES5A, AC009102.4, BBS2, MT3, MT1E,
ENSG00000205361, ENSG00000291095, MT1X, ENSG00000259827, CPNE2, CIAPIN1, COQ9, ADGRG1, AC018552.3, RNU6-269P, ENSG00000259844, ENSG00000259864, PPIAP48, LOC107984807, CMTM3, DYNC1LI2, DYNC1LI2-DT, ELMO3, FBXL9P, TMEM208, SLC9A5, ZDHHC1, ENSG00000280214, RANBP10, PLA2G15,
CDH3-AS1, AC009137.1, ENSG00000271129, NQO1-DT, SMG1P7, ENSG00000291219, MTSS2, LOC105371335, CHST4, TAT, MARVELD3, AC009097.2, AC009097.1, ENSG00000279592, PKD1L3, ENSG00000261774, ENSG00000280092, AC009120.5, AC009120.2, AC009053.2, PDPR2P, AC099508.1, ENSG00000240338, LOC100506281, KARS1,
ENSG00000261313, SYCE1L, KRT8P22, ENSG00000261776, WWOX-AS2, ENSG00000280115, ENSG00000280274, ENSG00000260479, GAN, ENSG00000289067, PPIAP51, ENSG00000279294, AC099524.1, ENSG00000289733, SDR42E1, CDH13, ENSG00000280044, ENSG00000261410, ENSG00000260932, NECAB2, ENSG00000260410, ATP2C2, AC092723.4, FOXL1, MIR6775,
SLC7A5, MIR5189, CDT1, GALNS, ACSF3, LOC128462377, CMPK1P2, ANKRD11-DT, FANCA, CENPBD1P, AFG3L1P, DOC2B, GEMIN4, DBIL5P, GLOD4, MRM3, NXN, RPA1, SMYD4, RTN4RL1, MIR212, MIR132, ENSG00000262810, LOC101927839, SRR,
ENSG00000212163, METTL16, AC005696.1, OR1R1, OR3A2, TRPV3, TAX1BP3, NCBP3, P2RX1, ZZEF1, AC087292.1, ENSG00000229782, AC091153.4, RN7SL784P, C17orf107, ZNF232-AS1, ALOX12, AC040977.1, SLC16A13, TMEM95, AC026954.3, TMEM102, TNFSF12, TNFSF12-TNFSF13, SENP3,
EIF4A1, ENSG00000264772, DNAH2, TRAPPC1, ENSG00000262492, ENSG00000214999, ENSG00000271002, SLC25A35, NTN1, AC087501.3, CFAP52, DHRS7C, RCVRN, GAS7, AC005291.1, AC002347.1, ENSG00000264176, TMEM220-AS1, AC005244.2, ENSG00000280168, HS3ST3A1, AC005304.2, AC005304.1, AC005304.3, AC005224.1,
AC005224.2, RPS18P12, RN7SL792P, FBXW10B, ENSG00000237057, RNU6-862P, NOS2P4, FLCN, ENSG00000264187, MIR6777, LLGL1, MIR6778, YWHAEP2, ENSG00000273018, TRIM16L, EPN2-AS1, AC004448.1, RPL17P43, SLC47A1, AC025627.1, LOC124900397, ENSG00000225014, AC008088.1, RNU6-467P, MEIS3P2,
ENSG00000232889, ENSG00000264874, ENSG00000187870, HNRNPA1P19, ENSG00000266009, NATD1, AC068418.1, AC068418.2, LINC02002, LOC105371597, ENSG00000266885, ENSG00000263433, ENSG00000266356, ENSG00000266416, LINC01992, LOC124900402, ENSG00000288923, AC002094.4, AC024267.5, ENSG00000263370, AC104982.2, RNY4P13, AC104996.1, SLC6A4, RNU6-1267P,
BLMH, AC011840.3, ENSG00000279431, ENSG00000264538, AC127024.4, AC130324.1, ENSG00000290858, MIR4733, ENSG00000126861, RAB11FIP4, RNU6ATAC7P, ENSG00000266448, RNU6-1134P, ENSG00000264300, ENSG00000278867, ENSG00000265574, ENSG00000265794, ENSG00000263749, AC005899.1, ENSG00000264373, CDK5R1, AC003687.1, ENSG00000266535, ASIC2, AC024610.2,
ENSG00000265614, AC022916.4, ENSG00000267648, ENSG00000267102, ENSG00000267745, AC015911.2, SLFN14, AC015911.9, ENSG00000267321, ENSG00000267592, AC015849.3, CCL5-AS1, HEATR9, RDM1, LYZL6, AC243829.2, AC243829.1, ZNHIT3, MRM1, ENSG00000275029, DUSP14, AC243585.1, ARHGAP23, AC006449.1, SRCIN1,
MIR4734, AC006449.6, CWC25, MIR4727, SNORA21B, AC006441.1, ENSG00000266101, FBXL20, AC005288.1, ENSG00000214546, PPP1R1B, SNORD124, WIPF2, ENSG00000278918, AC073508.3, KRT20, KRTAP2-2, AC100808.1, KRTAP4-6, KRTAP9-2, KRTAP9-3, KRTAP9-10P, KRTAP17-1, TBC1D3P7, ENSG00000289252,
KRT42P, STAT5A, ENSG00000214578, LOC124900400, VAT1, RPL21P4, RNU2-4P, LINC02594, FAM215A, PPY, ATXN7L3, UBTF, AC003102.1, ENSG00000288877, LOC124904153, LOC124904009, ENSG00000267278, ENSG00000280022, ENSG00000262031, RPRML, ENSG00000291209, SP6, AC018521.7, AC018521.6, SKAP1,
ENSG00000277542, LOC124900395, ENSG00000248895, UBE2Z, LOC124904116, IGF2BP1, AC091133.3, RNU6-826P, B4GALNT2, ENSG00000229944, SRP14P3, AC027801.4, AC002401.4, AC002401.3, AC015909.3, XYLT2, RPL7P48, RN7SKP14, COX11, LOC100418888, NOG, ENSG00000262408, TRIM25, AC004584.1, AC005962.1,
TSPOAP1, RPL32P32, ENSG00000267678, LINC01999, ENSG00000289926, AC005901.1, ENSG00000239809, RNU7-52P, MRC2, ENSG00000279713, MARCHF10-AS1, ENSG00000270324, GH2, PRR29-AS1, ICAM2, AC005803.1, POLG2, MIR6080, AC037487.1, ENSG00000265883, ENSG00000266707, ENSG00000284242, PRKCA, CACNG5, LOC124900398,
ENSG00000264093, ENSG00000289371, ENSG00000228639, LINC01152, LINC02003, AC087301.1, AC064805.1, CD300LF, USH1G, OTOP2, KCTD2, AC022211.1, MRPS7, GGA3, TSEN54, AC087289.1, AC087289.4, PRCD, MGAT5B, SCARNA16, MIR6516, LOC112268198, AC111170.1, RNU6-625P, ENSG00000267463,
BIRC5, TMEM235, CEP295NL, AC100788.1, LGALS3BP, RBFOX3, CBX4, AC100791.1, ENSG00000289689, ENDOV, RNF213-AS1, RPL12P37, AC127496.6, AC110285.5, MIR4740, FSCN2, TSPAN10, AC139530.3, AC139530.1, ENSG00000262660, MRPL12, ARHGDIA, NPB, AC145207.7, AC129510.2,
ENSG00000262898, ADCYAP1, ENSG00000132204, ENSG00000263396, AP005329.2, MYL12-AS1, DLGAP1-AS3, MIR3976, TMEM200C, LOC121725015, AP001021.3, AP001021.2, LINC00668, LOC112577592, AP000897.1, AP005900.1, AC006238.1, ENSG00000264876, ENSG00000264311, AP001180.4, AP005229.2, CHMP1B, MPPE1, ENSG00000267480, ENSG00000267533,
PRELID3A, ENSG00000267239, AP002439.1, RPL36AP49, ZNF519, LINC01906, BNIP3P3, GREB1L-AS1, MIR320C1, AC091588.1, AC091588.2, CTAGE1, RNU6-1032P, LAMA3, AC090772.1, RNA5SP452, AC007922.3, ENSG00000266520, ENSG00000266227, LOC105372040, CDH2, AC090365.1, AC117569.1, AC090506.1, DSG4,
B4GALT6, RPS15AP35, AC011825.2, RNA5SP453, KLHL14, LOC105372058, ASXL3, ENSG00000267642, AC104985.2, MIR187, AC015961.1, AC100781.1, RNU6-706P, MIR5583-1, MIR5583-2, LINC01901, ENSG00000278933, ENSG00000267716, KRT8P5, ENSG00000267101, SLC14A2, RN7SKP26, SKOR2, MIR4527, AC120349.1,
ENSG00000279366, ENSG00000286583, MIR4743, SNORD58A, RPL17-C18orf32, RPL17, SNORD58B, ENSG00000267717, RNU1-46P, ENSG00000264564, MIR4529, ENSG00000267712, LOC105372132, AC100847.1, ENSG00000231544, MIR122HG, ENSG00000239659, LINC03110, CCBE1, RPLP0P12, ENSG00000267742, ENSG00000267620, HMGN1P31, AC113137.1, ENSG00000260440,
AC105094.2, AC100843.1, SERPINB13, ENSG00000275448, LOC101927404, AC110597.3, LINC01903, AKR1B10P2, ENSG00000264444, AC026585.1, ENSG00000265946, ENSG00000263958, LINC02582, RN7SL551P, LINC01922, CNDP1, ENSG00000283452, AC116003.3, ENSG00000275827, LINC01893, ENSG00000278330, AC124254.2, AC123786.1, AC091027.3, ENSG00000279397,
SLC66A2, RBFADN, SPMAP2, AC010641.2, MADCAM1, POLR2E, SBNO2, RPS15, PCSK4, MBD3, AC012615.1, ADAT3, SCAMP4, ENSG00000267180, IZUMO4, PLEKHJ1, SF3A2, MIR6789, AC005258.2, AC006538.3, AC006538.1, SGTA, ZNF556, KF456478.1, GNA15-DT,
ENSG00000279599, CACTIN, APBA3, ATCAY, PIAS4, TMIGD2, UBXN6, AC011498.6, SEMA6B, AC005339.1, SAFB2, SAFB, CATSPERD, MLLT1, TNFSF9, TNFSF14, AC008760.2, ENSG00000269680, ENSG00000268614, ENSG00000269711, TRAPPC5, CLEC4G, CD209, CLEC4GP1, LRRC8E,
AC010336.2, CTXN1, ENSG00000269139, ELAVL1, RAB11B, RAB11B-AS1, HNRNPM, ENSG00000267986, ZNF558, ENSG00000283108, ZNF560, AC008567.2, PIN1, PIN1-DT, OLFM2, PPAN, PPAN-P2RY11, S1PR2, MRPL4, ICAM4, SLC44A2, MIR199A1, ZNF653, ENSG00000267477, ZNF823,
ENSG00000220949, ZNF441, AC008543.5, RNA5SP467, LOC100289333, ZNF442, FBXW9, DNASE2, DAND5, NACC1, PALM3, MISP3, MIR1199, ADGRL1, ENSG00000267147, ADGRE3, ZNF333, ADGRE2, ENSG00000290701, ENSG00000290507, ENSG00000268564, OR10H5, UCA1, CYP4F2, CHERP,
AC008764.6, AC008764.7, CPAMD8, USE1, ENSG00000269095, BABAM1, ENSG00000269307, CCDC194, PGLS, PGLS-DT, ENSG00000279300, MAP1S, B3GNT3, INSL3, SLC5A5, ENSG00000279617, RPS18P13, CIST1, PDE4C, RN7SL513P, PGPEP1, ISYNA1, REX1BD, SLC25A42, AC092067.1,
NDUFA13, ENSG00000258674, AC011477.2, ENSG00000276294, ENSG00000268560, ZNF714, ENSG00000269839, ZNF493, LINC00664, BRI3BPP1, ZNF98, AC011516.1, ZNF492, BNIP3P39, ZNF254, AC020905.1, AC007795.1, POP4, PLEKHF1, AC005597.1, LINC01791, RPS12P31, NUDT19, ENSG00000267475, ENSG00000267611,
ENSG00000267725, LOC124904695, ENSG00000271049, LINC00904, LOC124904701, FXYD5, USF2, ENSG00000288942, KRTDAP, HAUS5, HAUS5-DT, KMT2B, LIN37, PROSER3, LINC01535, WDR87BP, PPP1R14A, C19orf33, CATSPERG, GGN, SPRED3, AC022144.1, AC104534.1, FBXO27, ENSG00000268510,
RN7SL566P, SELENOV, ENSG00000269588, LGALS17A, MIR6719, FBL, PLD3, BLVRB, SHKBP1, NUMBL, CYP2A6, CYP2B6, B9D2, B3GNT8, ENSG00000268034, CEACAM21, AC243960.1, AC243967.3, ATP1A3, ENSG00000285505, ENSG00000230558, PHLDB3, XRCC1, PINLYP, SMG9,
LYPD5, ZNF230, ZNF230-DT, MIR4531, TOMM40, ENSG00000267282, APOC1, RELB, AC005757.1, SIX5, DMPK, SYMPK, CCDC61, ENSG00000268401, IGFL4, LOC105372424, LOC93429, PNMA8C, GNG8, STRN4, FKRP, CCDC9, AC008532.1, AC073548.2, ENSG00000279861,
NAPA, BICRA, BICRA-AS2, PLA2G4C, ENSG00000280353, GRIN2D, KCNJ14, AC022154.1, RNU6-317P, HSD17B14, DHDH, C19orf73, PPFIA3, TEAD2, DKKL1, MIR150, PRMT1, LOC105372435, NAPSA, POLD1, JOSD2, C19orf81, SHANK1, SMIM47, AC010325.2,
KLK6, AC011473.1, LINC01872, ENSG00000268595, ENSG00000269403, CEACAM18, ZNF175, AC018755.1, ZNF577, ZNF649-AS1, ZNF432, AC011468.5, AC011468.1, MIR6801, ZNF534, ZNF808, AC022150.2, ZNF611, ZNF600, ZNF28, ZNF321P, ZNF415, ZNF845, ENSG00000274892, LOC284379,
MIR1323, MIR515-2, RNU6-982P, MIR522, MIR935, ENSG00000276206, KIR3DX1, KIR3DL2, AC245128.3, GP6, EPS8L1, PPP1R12C, ENSG00000276570, ENSG00000268729, TMEM238, CCDC106, RFPL4AP1, NLRP11, ZNF787, ZNF444, AC006116.5, ZNF583, ZNF471, ZNF71, ZNF835,
AURKC, ENSG00000279541, ZNF586, ZNF552, ZNF418, LOC124904784, RPS15AP36, ZNF837, RN7SL525P, MIR6807, CHMP2A, LINC01115, MYT1L-AS1, ENSG00000288786, ENSG00000224885, RNASEH1, RNASEH1-DT, ENSG00000286905, ENSG00000291325, ENSG00000289300, RNF144A, ENSG00000230515, LOC101929510, AC007463.2, ENSG00000236008,
ENSG00000290023, RPL30P3, ENSG00000240960, GRHL1, LOC105373422, AC010969.1, AC104794.4, ENSG00000239899, LOC100506405, MIR548S, MIR4262, MIR3681HG, ENSG00000271315, AC010745.4, ENSG00000213403, WDR35, WDR35-DT, AC012065.1, LINC02850, ENSG00000271629, LOC100507562, ENSG00000234189, ENSG00000234207, RNU6-370P, ENSG00000276087,
AC009228.1, SNORD14, ENSG00000231655, HADHA, HADHB, KCNK3, SLC35F6, DPYSL5, AC013472.2, TMEM214, ENSG00000229122, ENSG00000236099, PPM1G, KRTCAP3, FNDC4, SPATA31H1, LINC01460, BABAM2, MIR4263, AC104695.3, ENSG00000242915, AC074011.1, TRMT61B, AC106870.1, ENSG00000231712,
AC009305.1, ENSG00000213620, ENSG00000289727, RNA5SP91, RN7SL602P, AC007390.2, RNU6-951P, AC016995.1, ASS1P2, ENSG00000252473, ENSG00000289003, ENSG00000288992, LOC101929667, AC009413.2, LINC02898, AC013480.1, RPS13P3, ENSG00000286796, LOC100421122, LINC01833, ENSG00000274547, LOC124907760, SIX2, LINC02583, LOC124906002,
ENSG00000284608, BCYRN1, NME2P2, ENSG00000236549, LHCGR, ENSG00000279956, ENSG00000282890, NRXN1-DT, ENSG00000224344, CHAC2, AC104781.2, RPS27A, CLHC1, MTIF2, AC012358.3, CCDC85A, RNA5SP93, ENSG00000271115, ENSG00000285755, RNU6-508P, AC007381.2, AHSA2P, ENSG00000213486, LOC107985767, ENSG00000289855,
ENSG00000242735, AC093159.1, OTX1, ENSG00000228872, ENSG00000251775, LINC00309, ENSG00000290118, MIR4433B, MIR4433A, SERTAD2, RPL11P1, RAB1A, AC012370.1, LOC105374780, LINC03050, LINC01797, PROKR1, GKN2, GFPT1, AAK1, GMCL1, RN7SL470P, ENSG00000225392, ADD2, FIGLA,
RPS15AP13, SFXN5, TPRKB, AC092653.1, RNA5SP97, ENSG00000279181, AC073263.1, MOB1A, NECAP1P2, WBP1, POLE4, LOC124906195, ENSG00000270996, AC068616.1, ENSG00000237077, ENSG00000290771, AC016716.2, ENSG00000200890, AC079896.1, ENSG00000229560, AC106874.1, ENSG00000186854, ENSG00000203363, CD8B, ENSG00000291013,
MIR4771-1, RNU6-1007P, IGKJ5, IGKJ4, IGKJ3, IGKJ2, IGKJ1, ENSG00000240040, IGKV5-2, ENSG00000214330, ENSG00000291142, ENSG00000213355, SOWAHCP5, ENSG00000224585, ENSG00000233037, ASTL, AC012307.1, CNNM4, ANKRD36, RNU7-96P, TMEM131, ATP5F1BP1, UNC50, COA5, MITD1,
MRPL30, LONRF2, PDCL3, HMGN2P22, AC092168.1, AC016738.1, IL36R, IL18R1, ENSG00000231626, RPL23AP27, ENSG00000279904, ROSSALIND, CD8B2, AC108868.2, AC096669.1, GACAT1, LINC01593, ENSG00000228551, SOWAHC, MALL, LOC100507334, BUB1, LOC105373554, MIR4435-2, ENSG00000225496,
TMEM87B, AC093675.2, FBLN7, ZC3H8, NDUFB4P6, SLC20A1, RNU6-1180P, PAX8, ENSG00000289035, ENSG00000231292, ENSG00000231926, ENSG00000235871, RNU7-190P, DDX18, EN1, STEAP3, RPL17P15, TMEM185B, RALB, AC012363.2, TFCP2L1, LINC01941, GYPC, LOC105373604, CYP27C1,
GPR17, RNY4P7, RNA5SP103, AC068483.1, PPIAP65, POTEF, SMPD4, MZT2B, NF1P8, RAB6D, MTND5P23, ENSG00000214077, ENSG00000204434, ENSG00000230992, NCKAP5-AS2, ENSG00000232474, MANEALP1, AC068492.1, ENSG00000229104, LRP1B, SFXN4P1, MTCO3P5, LOC124906080, AC013437.1, ENSG00000232606,
ENSG00000235352, ENSG00000283228, AC079790.1, GALNT13-AS1, MTND5P30, RBMS1, MTNAP1P1, EIF3EP2, KCNH7, SLC38A11, AC009495.3, SCN9A, ENSG00000225182, STK39, SPC25, KLHL41, PPIG, MYO3B, AC007405.4, ENSG00000228507, ENSG00000278924, RAPGEF4-AS1, OLA1, WIPF1, AC010894.3,
AC016751.1, HOXD11, HOXD8, HOXD3, AC009336.1, ENSG00000226363, AC017048.2, AC092162.2, ENSG00000237053, ENSG00000279205, MIR6512, LOC124906145, ENSG00000231541, ENSG00000279559, CERKL, RNA5SP113, NCKAP1, ENSG00000272800, ZNF804A, LOC105373780, FAM171B, RNU6-989P, AC092598.1, MIR1245A, MIR1245B,
ENSG00000288866, ENSG00000276828, ANKAR, MSTN, GLS, MYO1B, ENSG00000278406, AC073973.1, AC114760.2, LOC124900529, ANKRD44-AS1, AC020550.2, AC011997.2, ENSG00000291279, BZW1, BZW1-AS1, ENSG00000235579, TRAK2, MTND4LP16, MTND4P29, MTND5P31, FZD7, AC069148.1, NOP58, RPL13AP12,
LOC100419679, ABI2, RNU6-474P, LOC124907968, NRP2, SNORD51, snoZ196, HMGN1P6, RN7SKP260, FASTKD2, MDH1B, AC008269.1, ENSG00000237892, AC007879.3, CREB1, FZD5, IDH1-AS1, PTH2R, H3P9, ENSG00000234281, CPS1, LANCL1, LOC100420775, AC012668.2, AC093382.1,
AC012513.1, MARCHF4, LINC01280, RNA5SP120, ENSG00000223874, LOC105373876, DIRC3, WNT10A, FEV, CHPF, EPHA4, ENSG00000203531, AC010735.1, TM4SF20, SCYGR9, AC064853.1, SCYGR4, DAW1, ENSG00000183514, ENSG00000272237, GPR55, ENSG00000235013, NUCLEOLIN, PTMA, RPL28P2,
ENSG00000260622, ECEL1P2, EIF4E2, TIGD1, MIR5001, USP40, UGT1A9, UGT1A4, ENSG00000237784, LRRFIP1, PER2, ENSG00000283635, LINC01107, TWIST2, AC124861.2, GAL3ST2, DEFB129, ZCCHC3, TBC1D20, FAM110A, PSMF1, AL110114.1, ENSG00000215388, RNU6-917P, SIRPA,
ENSG00000226644, ENSG00000286022, AL121899.4, MRPS26, RN7SL555P, SLC4A11, GFRA4, ENSG00000274949, ENSG00000229539, RPL7AP12, PRND, ENSG00000231071, GPCPD1, AL118505.1, ENSG00000228482, AL080248.1, ENSG00000228438, ENSG00000289505, LOC128706666, PGAM3P, ENSG00000227563, ENSG00000289572, AL138808.1, ENSG00000220540, RNU6-27P,
BANF2, PET117, ENSG00000232943, ENSG00000237259, SMIM26, ENSG00000284776, ENSG00000232136, EEF1A1P34, SLC24A3, AL136090.1, AL049648.1, RPL17P1, RALGAPA2, ENSG00000234104, RPL24P2, ENSG00000279082, ENSG00000225170, BBLNP1, CD93, AL390037.1, NAPB, CST13P, CST2, GGTLC1, ENSG00000236542,
FOXS1, RNU1-94P, PDRG1, TSPY26P, SUN5, PXMP4, RPL31P2, RALY, ENSG00000236388, ENSG00000181741, AL109923.1, DYNLRB1, MMP24OS, FER1L4, SPAG4, ROMO1, NFS1, RPF2P1, ENSG00000231470, DLGAP4, DLGAP4-AS1, TGIF2-RAB5IF, GHRH, RPL7AP14, ENSG00000228234,
RN7SL237P, SNHG11, ENSG00000261431, ENSG00000223864, AL009050.1, SNHG35, PLCG1, PLCG1-AS1, MIR6871, EMILIN3, LOC100419859, ENSG00000228959, IFT52, Z98752.4, DBNDD2, SPINT3, EPPIN, EPPIN-WFDC6, ZSWIM1, CDH22, ELMO2, ZNF334, AL133520.1, AL035106.1, STAU1,
DDX27, ZFAS1, SNORD12B, ENSG00000274760, ENSG00000231878, KRT18P4, LINC01271, BCAS4, RNU6-347P, LINC01524, AL391097.2, ENSG00000235415, ENSG00000185834, RPS4XP3, BMP7, LOC112268270, MIR4325, ZBP1, AL132655.1, GNAS-AS1, ENSG00000274491, ENSG00000275069, LOC105372703, LOC105372705, SS18L1,
AL354836.1, LAMA5-AS1, CABLES2, GID8, LINC01056, SLC2A4RG, ENSG00000229299, DNAJC5, RGS19, AC079801.1, ENSG00000286146, ENSG00000278678, ENSG00000219280, ENSG00000233442, SAMSN1, ENSG00000291291, AF127577.3, CYCSP42, AJ009632.1, LINC01549, C21orf91, ENSG00000227330, ENSG00000233236, LOC105372747, LINC03230,
ENSG00000287612, LINC01689, AP000402.1, GABPA, EIF4A1P1, LINC01697, ENSG00000232855, ENSG00000232687, AP000240.1, KRTAP27-1, KRTAP21-3, LOC124900469, AP000254.2, ENSG00000230323, MRAP, MRAP-AS1, ENSG00000229007, RNA5SP490, BTF3P6, ENSG00000249209, RPL34P3, MIR802, ENSG00000229761, SETD4, ENSG00000236677,
LOC105369306, ATP5MFP1, CLDN14-AS1, ENSG00000289221, ENSG00000223608, KCNJ15, LOC101928398, BRWD1, ENSG00000255568, HMGN1, GET1-SH3BGR, JCADP1, PCP4, AL773573.1, AP001619.2, TFF2, PDE9A, AP001053.1, TMEM97P1, AATBC, LRRC3, LRRC3-DT, ENSG00000182912, KRTAP10-1, KRTAP10-6,
KRTAP10-12, UBE2G2, ENSG00000236519, POFUT2, ENSG00000223768, LOC124905040, ENSG00000289448, SLC19A1, PCBP3, AJ011931.1, COL6A1, COL6A2, ENSG00000227438, AP000534.1, ENSG00000226160, ENSG00000237438, ATP6V1E1, ENSG00000235617, RIMBP3, ENSG00000237347, SLC25A1, CLTCL1, HIRA, MRPL40, CLDN5,
GP1BB, MIR4761, TMEM191A, BCRP2, PPIL2, RNA5SP493, PPM1F, ENSG00000224086, IGLV4-69, ENSG00000236118, ENSG00000224465, IGLV7-46, ENSG00000232603, ENSG00000230821, ZNF280B, IGLV2-14, ENSG00000288861, ENSG00000253590, ENSG00000231392, IGLV2-8, ENSG00000275609, VPREB3, ENSG00000225282, UPB1, ADORA2A-AS1,
SNRPD3, GGT1, CRYBB3, CRYBB2, LOC105372969, ENSG00000285690, IGLL3P, GRK3, GRK3-AS1, MIAT, AL049536.1, AL121885.3, RN7SL162P, RHBDD3, AP1B1, NIPSNAP1, AC003681.1, HORMAD2, HORMAD2-AS1, ENSG00000289846, LIF-AS1, LIF, LIF-AS2, CASTOR1, SEC14L3,
SLC35E4, MORC2-AS1, AC005005.3, ENSG00000275656, BPIFC, Z73495.1, LINC01643, Z82196.1, ENSG00000288777, AL022313.3, PDXP-DT, PDXP, LGALS1, TOMM22, ENSG00000228274, APOBEC3H, ENSG00000227009, MGAT3, MIURF, ENSG00000235647, ENTHD1, SACK1F, MRTFA-AS1, MIR4766, EP300-AS1,
MIR6889, RN7SKP80, ARFGAP3, Z82214.1, PARVB, LOC124905134, PPARA, TRMU, ENSG00000213279, MIR3667HG, ENSG00000236867, CR559946.1, SCO2, KLHDC7B, SYCE3, CHKB, CHKB-DT, AC066595.2, AC087430.1, ENSG00000288831, CNTN4, DNAJC19P4, AC034195.1, AC026202.2, GRM7,
GRM7-AS2, IL17RE, EMC3, ENSG00000291224, ENSG00000291078, IRAK2, SEC13, SYN2, CRIP1P1, WNT7A, LSM3, RHBDF1P1, AC090957.1, SH3BP5-AS1, AC090945.1, DAZL, AC132807.1, KAT2B, ZNF385D, ENSG00000271235, RPL24P7, RNU6-922P, CMC1, AZI2, ENSG00000283563,
RBMS3, MIR466, CMTM8, AC097639.1, RNA5SP128, ENSG00000238008, DCLK3, ENSG00000230067, GOLGA4, APRG1, RNU7-73P, ITGA9-AS1, ENSG00000231668, SLC22A14, SCN10A, RNU6-1227P, GORASP1, TTC21A, ENSG00000284669, CX3CR1, ENSG00000230757, ZNF619, EEF1GP3, LOC105377043, AC009743.1,
ENSG00000235339, AC099329.1, CYP8B1, GASK1A, ANO10, ZKSCAN7, ENSG00000236869, ZNF502, ZNF501, ENSG00000206549, ENSG00000226074, ENSG00000284672, SMARCC1, ENSG00000231884, FBXW12, UCN2, UQCRC1, DALRD3, AMIGO3, CDHR4, RBM6, RBM5, GNAT1, ENSG00000232352, HYAL2,
ENSG00000235278, ENSG00000240959, ENSG00000288988, RAD54L2, GRM2, ENSG00000285685, POC1A, ENSG00000242849, ALAS1, WDR82, NISCH, GNL3, SNORD69, ENSG00000243696, SFMBT1, ENSG00000280417, DCP1A, ENSG00000213509, RPL27P9, AC126121.2, ENSG00000224479, THOC7-AS1, PSMD6, LOC124906380, ENSG00000241101
